hsa-miR-4693-5p
Homo sapiens, Harmonizome dataset TargetScan Predicted Nonconserved microRNA Targets

Link: http://www.targetscan.org/cgi-bin/targetscan/vert_70/targetscan.cgi?mirg=hsa-miR-4693-5p
Set type: microRNA
Association: target gene-microRNA associations predicted using nonconserved miRNA seed sequences
Measurement: association by computational motif search

Genes (359):
GLT6D1 ADCY9 GIMAP2 PCK2 RBM4 NEDD4 C1D HIGD1A KLHL28 PROS1 MLYCD BLTP1 SAP30BP TAF1A HIF1A MRPL32 P2RY10 CFAP68 CENPK BTF3 LHCGR QKI HMMR TCF12 RSRP1
PSMG2 ZEB1 CCNH UGGT1 CD53 TRIP13 DMD KIF13B MDGA2 C11orf86 WDR11 LINGO2 LINC03122 GSR LYPD1 MRPS9 PRKAR2B MECR VPS29 MAGEB6 GTPBP10 AHR ANKRD28 CALD1 CDC42SE1
MCMDC2 ATP6V0D2 CREBZF TLR4 CERS6 TEX56P GGNBP2 B3GALT1 EVL CARF RPS7 MTNAP1 DUXA DENND4C EPCAM RBPJ ETV3 ZNF81 POU5F1B ARHGAP42 SUV39H2 TIFA IARS1 HIBADH HECTD2
HYAL1 ATP11A OVOL1 SYNJ2BP-COX16 GLCE ABCC4 ZMAT3 SAXO1 WDR35 SNRPE TMEM81 CAP2 P2RY6 NRN1 COX16 GINS4 GJA1 CALCR ZNF708 TIAL1 EPB41L2 SOSTDC1 PLAC8 CSGALNACT1 EHF
NEMP2 LRIG1 ZNRF2 NR3C1 FEZ1 UFL1 RIGI PCDH7 IP6K2 RTL8A RTL8C PRKN ARRDC4 GOLPH3 SIRT1 HLA-DPB1 PRR18 IBA57 CDS1 SOWAHC SLU7 LNPEP SERPINA10 HNRNPLL CABLES2
MAP3K7CL FYRD1 MEGF9 DMXL1 RET UPK1B ASB7 SLC26A7 KCNN3 TMEM220 KNG1 SFRP4 FANCA CHRNA5 HACE1 FAM3C OSBPL8 ATXN1 NDUFS2 MAGEB4 PDE1C NUP98 KCNG3 ZNF398 LIMK2
SYT10 RGS13 ACE2 ZPLD1 PSAT1 PCSK6 CLDN10 PAQR9 CASD1 GIMAP1 CA13 CEACAM7 CLXN THAP10 MAGI3 CMTM6 ALDH1A3 KDM4D ILDR1 RMND5A YWHAB TCEA1 PXMP4 RPN2 ACAA2
ZNF805 MARCHF1 ZNF432 SBSPON SLC25A37 SNRNP25 EDA2R NPY4R MEPE TRIM14 SMAGP PLEKHA8 TTC22 NAP1L2 PDCD4 ANKRD40 RAB2B MTURN STN1 RPL31 ZNF569 ZSCAN30 NUS1 DDX55 RALGPS1
SLC8A3 MAGEB18 F11 GAREM1 NDUFB6 SOD2 YIPF5 GBGT1 CMSS1 LPCAT2 C6orf120 GBE1 ARPP21 GOLM2 ZNF519 TRIM33 PATJ ZBTB6 RAB6C VRK1 NR2C1 CYP7B1 MYSM1 NOTCH2NLA LIMA1
GSPT1 ADCYAP1R1 ZNF280D PPM1D GAS2 TEX2 LMAN1 SLC35D1 NARS1 PLPPR1 FANCF CHAMP1 GADL1 COPB1 GPRIN1 IL21R PSMB11 ATF1 MED9 STK38L TRAM1L1 PKHD1L1 ACTC1 PLCXD3 PMM1
ZXDA XRCC2 SNTN ARIH2 MREG VPS13C MTCL1 TSPAN11 INPP5F GLB1 POLK MPZL2 GLIPR1L2 PSORS1C1 PPFIBP1 ARL5B ZBED2 TMEM215 PRRG1 BBS10 POLR2J2 IRX2 SESN1 BTF3L4 TRIO
RNF103 RPAP3 PLEKHA3 ADD3 ZNF274 FMNL3 RAB3B PLSCR4 ZNF780B MYBL1 ZDHHC17 LUZP1 ZNF37A KIF24 TDP1 CNKSR2 YIPF6 APOF TMX1 ZKSCAN5 BPY2B HDAC9 BPY2C YPEL1 PTPN2
MYLK RBBP9 MTHFD2L BCAP29 SLC39A1 XRN1 PDE8B ZNF660 BPY2 FAM114A2 ZIM3 COL4A1 RNF13 COQ10B DNAJC13 BAAT CNR1 PDCD6IP LRRC8A VCAN TBC1D30 DCUN1D5 NR3C2 RCN1 CCNG1
ITGA6 FTSJ1 PPM1L BNIP3L SLC9A6 HOXB9 CYP20A1 PHF20 TRAF4 PABIR3 ERMP1 HOGA1 CFAP73 ZNF302 SDHD DCANP1 CD2AP SLFN12 RBM27 SUSD5 IGF2BP3 RDH11 CORO2A POFUT3 NYAP1
CTNS DCLRE1C PRKACB ZNF607 PAPOLB SIAH1 SUPT4H1 TCL1B PPIA
